# ABprapp

Organism: Caenorhabditis elegans
Source: WormBase anatomy annotations

embryonic cell

Genes expressed here (6):
- ceh-13 (Homeobox protein ceh-13): WBPaper00002941; WBPaper00003508
- egl-18 (Putative transcription factor egl-18): WBPaper00004833
- elt-6 (Transcription factor elt-6): WBPaper00004833
- hcp-3 (Histone H3-like centromeric protein hcp-3): uncertain, WBPaper00005281
- nhr-2 (Nuclear hormone receptor family member nhr-2): WBPaper00040986 | uncertain, WBPaper00002779
- ten-1 (EGF-like domain-containing protein;Teneurin-1;Tox-GHH domain-containing protein): WBPaper00025239

Genes expressed here: WBPaper00040986 (14):
aptf-4, B0310.2, egl-27, F38C2.7, his-72, hlh-26, hmg-11, hnd-1, lsy-27, ref-1, sdz-28, sea-1, skr-8, tbx-11

Identifier: WBbt:0005880
Parent terms: is a embryonic cell
